# Mitogen-activated protein kinase kinase kinases (MAP3K)

Organism: Homo sapiens
Source: HGNC gene groups

MAP kinase kinase kinase (or MAP3K or MEKK ) is a serine/threonine-specific protein kinase which acts upon MAP kinase kinase.

Members (24):
MAP3K12, MAP3K7, RAF1, MAP3K5, MAP3K21, MAP3K4, MAP3K9, MAP3K6, TAOK2, MAP3K13, MAP3K20, MAP3K11, MAP3K2, ARAF, MAP3K3, MAP3K15, TAOK1, TAOK3, BRAF, MAP3K1, MAP3K19, MAP3K8, MAP3K10, MAP3K14

Identifier: HGNC group 654
Parent terms: subgroup of Mitogen-activated protein kinase cascade
